Organism: Homo sapiens
Source: miEAA, miRWalk GO mature

microRNAs (73):
- hsa-let-7a-5p
- hsa-let-7b-5p
- hsa-let-7c-5p
- hsa-let-7d-5p
- hsa-let-7e-5p
- hsa-let-7f-5p
- hsa-let-7g-5p
- hsa-let-7i
- hsa-miR-1-3p
- hsa-miR-100-5p
- hsa-miR-101-3p
- hsa-miR-103a-3p
- hsa-miR-10b-5p
- hsa-miR-122-5p
- hsa-miR-1229-3p
- hsa-miR-124-3p
- hsa-miR-125b-5p
- hsa-miR-1296-5p
- hsa-miR-1303
- hsa-miR-132-3p
- hsa-miR-141-3p
- hsa-miR-148a-3p
- hsa-miR-148b-3p
- hsa-miR-155-5p
- hsa-miR-16-5p
- hsa-miR-17-5p
- hsa-miR-181a-5p
- hsa-miR-181d-5p
- hsa-miR-186-5p
- hsa-miR-18a-3p
- hsa-miR-1909-5p
- hsa-miR-192-5p
- hsa-miR-193b-3p
- hsa-miR-197-3p
- hsa-miR-21-5p
- hsa-miR-215-5p
- hsa-miR-218-5p
- hsa-miR-22-3p
- hsa-miR-221-3p
- hsa-miR-222-3p
- hsa-miR-23b-3p
- hsa-miR-24-3p
- hsa-miR-25-3p
- hsa-miR-26b-5p
- hsa-miR-29b-3p
- hsa-miR-302d-3p
- hsa-miR-30a-5p
- hsa-miR-30b-5p
- hsa-miR-328-3p
- hsa-miR-331-3p
- hsa-miR-33a-5p
- hsa-miR-34a-5p
- hsa-miR-361-5p
- hsa-miR-3620-3p
- hsa-miR-374a-5p
- hsa-miR-376a-3p
- hsa-miR-378a-3p
- hsa-miR-423-3p
- hsa-miR-424-5p
- hsa-miR-484
- hsa-miR-505-3p
- hsa-miR-505-5p
- hsa-miR-615-3p
- hsa-miR-652-3p
- hsa-miR-7-5p
- hsa-miR-769-5p
- hsa-miR-877-3p
- hsa-miR-877-5p
- hsa-miR-885-5p
- hsa-miR-92a-1-5p
- hsa-miR-92a-3p
- hsa-miR-92b-3p
- hsa-miR-93-3p

microRNA set: GO0000793 condensed chromosome
